Organism: Homo sapiens
Source: DisGeNET, all sources
Class: Disease or Syndrome

Score below 0.1, mostly text-mined (6):
- VDR (vitamin D receptor)
- PTH (parathyroid hormone)
- CYP24A1 (cytochrome P450 family 24 subfamily A member 1)
- PHEX (phosphate regulating endopeptidase X-linked)
- RELB (RELB proto-oncogene, NF-kB subunit)
- FGF23 (fibroblast growth factor 23)

Disease: Vitamin D-resistant rickets
UMLS: C2363065
